Compounds and their targets, Probes & Drugs
Organism: Homo sapiens

MTX-211: EGFR (biochemical pActivity 7.96)
PD170015: EGFR (biochemical pActivity 7.96); BTK (covalent; biochemical pActivity 8.14; cellular pActivity 8.14)
PD225123: EGFR (biochemical pActivity 7.96); BTK (covalent; biochemical pActivity 8.64)
PD134614: EGFR (biochemical pActivity 7.96); ERBB2 (biochemical pActivity 5.68)
MTX-531: EGFR (biochemical pActivity 7.96); PRKDC (biochemical pActivity 7.96); PIK3CA (biochemical pActivity 7.96)
EGFR-IN-89: EGFR (biochemical pActivity 7.97; cellular pActivity 6.95)
PD128321: EGFR (biochemical pActivity 7.98)
PD134615: EGFR (biochemical pActivity 8.04); ERBB2 (biochemical pActivity 5.92)
GW684626B: EGFR (biochemical pActivity 8.05); ERBB2 (biochemical pActivity 7.37); NNT (inhibitor; biochemical pActivity 5.92)
PD081576: EGFR (biochemical pActivity 8.05; cellular pActivity 9.46)
PD081518: EGFR (biochemical pActivity 8.08)
ICX5609215: EGFR (biochemical pActivity 8.0; cellular pActivity 7.48)
PD085084: EGFR (biochemical pActivity 8.1); ERBB2 (biochemical pActivity 6.95)
PD169884: EGFR (biochemical pActivity 8.12); BTK (covalent; biochemical pActivity 9.28; cellular pActivity 8.89)
PD084322: EGFR (biochemical pActivity 8.12; cellular pActivity 9.42)
ICX5600041: EGFR (biochemical pActivity 8.13)
PD134616: EGFR (biochemical pActivity 8.13); ERBB2 (biochemical pActivity 7.09)
EGFR-IN-5: EGFR (biochemical pActivity 8.14)
BI-4732: EGFR (biochemical pActivity 8.14)
PD134617: EGFR (biochemical pActivity 8.14); ERBB2 (biochemical pActivity 6.72)
PD080791: EGFR (biochemical pActivity 8.15)
PD085042: EGFR (biochemical pActivity 8.15); ERBB2 (biochemical pActivity 6.95; cellular pActivity 6.37)
PF-00299804: EGFR (biochemical pActivity 8.16); ERBB4 (biochemical pActivity 7.08); ERBB2 (biochemical pActivity 7.78)
JND3229: EGFR (biochemical pActivity 8.17; cellular pActivity 8.24)
PD118441: EGFR (biochemical pActivity 8.19)
EGFR-IN-95: EGFR (biochemical pActivity 8.19)
PD169995: EGFR (biochemical pActivity 8.2); BTK (covalent; biochemical pActivity 9.48; cellular pActivity 9.48)
EGFR/HER2-IN-9: EGFR (biochemical pActivity 8.2); ERBB2 (biochemical pActivity 7.82)
HJM-561: EGFR (biochemical pActivity 8.24); CRBN (cellular pActivity 8.14)
MS9427: EGFR (biochemical pActivity 8.26; cellular pActivity 8.15)
PD083936: EGFR (biochemical pActivity 8.28; cellular pActivity 9.51)
PD080829: EGFR (biochemical pActivity 8.3)
AFATINIB: EGFR (biochemical pActivity 8.3); ERBB2 (biochemical pActivity 8.55); ROS1 (biochemical pActivity 5.4)
PD082831: EGFR (biochemical pActivity 8.3); ERBB2 (biochemical pActivity 9.0; cellular pActivity 6.78)
PD081656: EGFR (biochemical pActivity 8.3); ERBB2 (cellular pActivity 7.25)
PD134669: EGFR (biochemical pActivity 8.31); CYP3A4 (biochemical pActivity 4.62); BTK (biochemical pActivity 6.29)
PD182807: EGFR (biochemical pActivity 8.32; cellular pActivity 8.3)
PD084087: EGFR (biochemical pActivity 8.4); ERBB2 (biochemical pActivity 7.07)
PD170012: EGFR (biochemical pActivity 8.42); BTK (covalent; biochemical pActivity 7.74; cellular pActivity 7.75)
PD080901: EGFR (biochemical pActivity 8.52); ERBB2 (biochemical pActivity 6.91)
